Decreased patellar reflex
Homo sapiens, Human Phenotype Ontology gene annotations

Decreased intensity of the patellar reflex (also known as the knee jerk reflex).

Identifier: HP:0011808
Synonyms: Decreased knee jerk reflex; Decreased patellar reflexes
Parent terms: is a Hyporeflexia of lower limbs

Genes with this phenotype in their diseases (13):
- REEP1 (receptor accessory protein 1): neuronopathy, distal hereditary motor, type 5B (OMIM:614751, 1/4)
- FBLN5 (fibulin 5): macular degeneration, age-related, 3 (OMIM:608895, 18/23)
- HSPB8 (heat shock protein family B (small) member 8): myopathy, myofibrillar, 13, with rimmed vacuoles (OMIM:621078, 2/2)
- LDB3 (LIM domain binding 3): Late-onset distal myopathy, Markesbery-Griggs type (ORPHA:98912, very rare)
- HADHB (hydroxyacyl-CoA dehydrogenase trifunctional multienzyme complex subunit beta): Mitochondrial trifunctional protein deficiency (ORPHA:746, frequent)
- BAG3 (BAG cochaperone 3): autosomal dominant distal hereditary motor neuronopathy 15 (OMIM:621094, 2/6)
- ATP9A (ATPase phospholipid transporting 9A): neurodevelopmental disorder with poor growth and behavioral abnormalities (OMIM:620242, 2/3)
- MYH14 (myosin heavy chain 14): peripheral neuropathy-myopathy-hoarseness-hearing loss syndrome (OMIM:614369, 2/15)
- HADHA (hydroxyacyl-CoA dehydrogenase trifunctional multienzyme complex subunit alpha): Mitochondrial trifunctional protein deficiency (ORPHA:746, frequent)
- PPP2R5C (protein phosphatase 2 regulatory subunit B'gamma): Houge-Janssens syndrome 4 (OMIM:621185, 2/2)
- BICD2 (BICD cargo adaptor 2): autosomal dominant childhood-onset proximal spinal muscular atrophy with contractures (OMIM:615290, 10/11)
- PNPLA6 (patatin like domain 6, lysophospholipase): Boucher-Neuhauser syndrome (OMIM:215470, 4/9)
- DYNC1H1 (dynein cytoplasmic 1 heavy chain 1): autosomal dominant childhood-onset proximal spinal muscular atrophy without contractures (OMIM:158600)
